SETSIP (Homo sapiens): relations recorded in curated interaction databases

SETSIP interacts with CAPZB (BioGRID) [PMID 35271311]; CSNK2A1 (BioGRID) [PMID 35271311]; DDRGK1 (BioGRID) [PMID 32807901]; DYRK2 (IntAct) [PMID 32707033]; EP300 (BioGRID) [PMID 30110629]; H1-0 (BioGRID) [PMID 35271311]; LRRK2 (IntAct) [PMID 31046837]; NR2C2 (BioGRID) [PMID 30463901]; NRDC (BioGRID) [PMID 22863883]; P3H1 (BioGRID) [PMID 22863883]; PFDN1 (BioGRID) [PMID 22863883]; PPP3CA (BioGRID) [PMID 22863883]; RBM39 (BioGRID) [PMID 28302793]; RECQL4 (BioGRID) [PMID 29229926]; SP110 (BioGRID) [PMID 31753913]; TCF3 (BioGRID) [PMID 22354994]; TRIM67 (BioGRID) [PMID 36215168]; TSN (BioGRID) [PMID 22863883]; UFL1 (BioGRID) [PMID 32807901]; VAT1 (BioGRID) [PMID 22863883].